Organism: Homo sapiens
Source: miEAA, NPInter mature

microRNAs (1):
hsa-miR-615-3p

microRNA set: LRPAP1
